Organism: Drosophila melanogaster
Source: Alliance of Genome Resources curated wild-type expression

Genes expressed here (1):
- mtSSB (mitochondrial single stranded DNA-binding protein): (larval stage, protein expression) PMID:1460464

Structure: muscle cell of abdominal 2 dorsal acute muscle 3
Any muscle cell (FBbt:00005074) that is part of some abdominal 2 dorsal acute muscle 3 (FBbt:00058506).
Identifier: FBbt:00000687
Synonyms: A2 DA3 cell
Parent terms: is a muscle cell of A1-7 dorsal acute muscle 3; is a abdominal 2 dorsal acute muscle cell; part of abdominal 2 dorsal acute muscle 3
